# neonatal jaundice

Organism: Mus musculus
Source: Alliance of Genome Resources disease annotations
Evidence codes: IEA electronic annotation; TAS traceable author statement

A pigmentation disease characterized by a high level of bilirubin in the blood, causing a yellowing of the skin and other tissues of a newborn infant.

Associated genes (3):
- G6pd2 (glucose-6-phosphate dehydrogenase 2): implicated via orthology, IEA based on G6PD (Hsa)
- G6pdx (glucose-6-phosphate dehydrogenase X-linked): implicated via orthology, IEA based on G6PD (Hsa)
- Ugt1a2 (UDP glucuronosyltransferase 1 family, polypeptide A2): implicated, TAS (Ugt1<tm1.1Afmu>) PMID:25062689

Further genes annotated to more specific terms (5):
- Abcc2 (ATP-binding cassette, sub-family C member 2)
- Abcc3 (ATP-binding cassette, sub-family C member 3)
- Rdx (radixin)
- Slco1a1 (solute carrier organic anion transporter family, member 1a1)
- Slco1a4 (solute carrier organic anion transporter family, member 1a4)

Identifier: DOID:2383
Synonyms: icterus gravis neonatorum; neonatal icterus; physiological neonatal jaundice; severe jaundice in neonate; severe jaundice in newborn
Parent terms: is a pigmentation disease; is a Neonatal Hyperbilirubinemia
Child terms with annotated genes: Dubin-Johnson syndrome (5)
